# SG_11 iModulon

Organism: Mycobacterium tuberculosis H37Rv
Source: iModulonDB, dataset modulome
Method: independent component analysis of an RNA expression compendium
Expression variance explained: 0.16%

Member genes:
- Rv0979c: hypothetical protein
- kdpF (Rv1028A): membrane protein KdpF
- PE9 (Rv1088): PE family protein PE9 [Lipid transport and metabolism]
- Rv1228a: hypothetical protein [Function unknown]
- Rv1669: hypothetical protein
- Rv1735a: hypothetical protein [Inorganic ion transport and metabolism]
- Rv1805c: hypothetical protein
- Rv3312b: hypothetical protein
- Rv3471c: hypothetical protein [Carbohydrate transport and metabolism]

Function: Single Gene iModulon 11
Category: Single Gene
Overlap with the known regulon: precision 0%, recall 0%
